LYRM2 (Homo sapiens): relations recorded in curated interaction databases

LYRM2 interacts with ACADS (IntAct/BioGRID) [PMID 28514442, 33961781]; C1QBP (BioGRID) [PMID 27499296]; CLIC2 (BioGRID) [PMID 35831314]; COG7 (BioGRID) [PMID 35831314]; CS (BioGRID) [PMID 34079125]; CUL3 (BioGRID) [PMID 35563538]; ECH1 (BioGRID) [PMID 27499296]; FAM9B (IntAct/BioGRID) [PMID 25416956, 31515488]; GUK1 (BioGRID) [PMID 31536960]; HINT1 (BioGRID) [PMID 31536960]; IVD (BioGRID) [PMID 33961781]; KLHL22 (BioGRID) [PMID 33961781]; MANBAL (BioGRID) [PMID 33961781]; MRPL13 (BioGRID) [PMID 27499296]; MSRB3 (BioGRID) [PMID 31536960]; MTRF1 (BioGRID) [PMID 32877691]; NDUFAB1 (IntAct/BioGRID) [PMID 26186194, 27499296, 28514442, 33961781]; OXSM (IntAct/BioGRID) [PMID 28514442, 33961781]; PMPCB (BioGRID) [PMID 27499296]; POLDIP2 (BioGRID) [PMID 27499296]; TBCA (BioGRID) [PMID 31536960]; TBK1 (BioGRID) [PMID 37506885]; TIGAR (BioGRID) [PMID 31536960]; TRAP1 (BioGRID) [PMID 34079125]; TXN2 (BioGRID) [PMID 31536960].
LYRM2 interacts with YARS2 (IntAct/BioGRID) [PMID 28514442, 33961781].